AIL7 binding targets
Arabidopsis thaliana, Plant Cistrome DAP-seq (O'Malley et al. 2016)

Family: AP2EREBP
Product: AINTEGUMENTA-like 7
GEO sample: GSM1925013
Assay: DAP-seq on PCR-amplified, unmethylated leaf genomic DNA
Peaks: 2790
Target rule: peak summit from 1,000 bp upstream to 200 bp downstream of the gene start

Genes with a peak near their start (897):
AT4G22235, AT5G64820, AT1G13990, AT1G12805, ARP5, AT5G28720, BRM, AT1G07760, AT3G61080, SCR, AT2G03460, AT1G36100, CLF, AT5G19100, SS1, AT4G26770, ATCS, SDRB, AT2G26780, AT1G61260, AT1G73120, AT3G24230, PMR6, AT4G15545, AT1G63730,
AT3G01400, AT1G12800, AT3G62070, AT3G63290, AT4G21660, AT1G77880, NTL8, AT1G80940, AT3G08790, ATSIK, AT2G07687, TBL39, AT1G32880, HTA8, SYP31, AT5G34869, AT5G01080, PRS2, AT1G33290, AT4G03830, AT5G16060, SCP2, ROH1, AT2G29820, AT5G35300,
AT1G06030, RTL1, TLP1, AT5G19480, TOC64-III, AT4G26310, ZW18, NOA1, LEJ2, AT1G50740, AT2G43280, ACX2, AT5G38680, AT3G61810, AO, HMG, AT5G55400, SCPL15, AT3G58430, AT2G31240, CKX2, SK2, AT5G22930, AT4G06688, AT2G45730,
PEX10, ORP3C, AT3G19880, CPK9, SPCH, SYP43, AT4G23330, AT3G09120, KNU, AT1G10095, AT3G63006, AT2G22060, AT2G10931, AT3G09130, AT3G14067, AT2G37110, EER4, AT1G58310, AT4G20690, AT3G62320, AT4G02910, AT3G46616, AT2G33390, AT2G38160, AT1G03290,
AT2G29628, AT3G45040, AT1G36950, SUVH4, AT3G45275, AT3G06340, AT3G46950, ANX1, AT1G20100, AT2G45870, AT5G24810, AT4G27280, AT1G02600, EIN2, AT3G56470, AT4G24370, RGF6, AT3G63052, AT1G56085, AT5G54890, AT5G11780, HTA13, AT1G23160, UCN, ABCA11,
AT2G45860, RAD5, NAS2, AT2G01023, AT5G17070, RIN4, AT5G02990, MYB36, AT3G59120, HVA22K, AT3G24240, AT4G15165, TBL42, AT3G58690, AT5G03020, GAMMA CAL2, AT5G02505, SEN1, AT3G11110, AT1G63660, AT1G70870, PCS1, AT3G53830, HCA2, AT5G66290,
AAE1, AT3G23620, AT2G42670, VPS28-1, AT5G48205, AT5G13950, AT5G01030, IREG1, AT2G46000, ALMT12, DEG8, CIB5, AT1G73130, AT3G27325, AT2G21850, AT1G33055, AT5G42895, BBX10, ABCD1, IAA15, AT1G07750, AT3G10980, AT3G49720, AT1G53542, AT3G42660,
Phox2, emb2742, AT1G12810, AT2G03810, RPA70C, AT5G28160, CYCA2;4, AT1G66930, AT2G32050, TUB2, AT5G61750, AT1G75400, IMPA-4, AT3G49668, AT3G08505, ERF1-3, AT5G32590, AT5G28560, AT5G33806, AT5G02980, AT3G54450, OCT4, AT1G21340, AT5G45030, AT1G46696,
AT1G68710, AT1G01800, TAT3, AT1G65080, AT4G19870, AT3G08780, AT5G43455, PCME, AT3G61827, TET7, AT2G08986, AT1G48170, HSP101, AT5G40670, AT4G39865, MIR396a, AT5G14495, NCBP, AT2G32179, AT1G64195, TOM7-2, MEF7, TPP2, TRM24, AT5G48210,
AT5G03000, SAC9, PEX14, ROP1, AT5G63190, AT4G24310, AT5G33898, AT3G44850, AT2G02061, AT1G09870, AT5G47710, TAF11, AT5G57181, AT4G36150, PP2-A13, AT2G28790, INP1, AT1G66660, ALA2, AT3G43574, AT4G07666, MAP65-5, AT5G27889, AT4G02055, CESA9,
AT3G43833, AT1G33900, BLI, AT3G61800, AT2G11270, MEB2, AT5G66675, STP7, AT5G43830, CID7, AT3G10200, NRPB10, AT4G39530, AT2G01020, AT5G26770, GLE1, AT2G19582, CIPK16, SR45a, AT3G10510, AT5G42200, AT1G43810, TRM14, AT1G17860, AT2G33006,
AT5G10278, AT4G03440, AT2G19940, RPP4, DOT2, AT3G12390, AT5G22760, AT1G16515, AT1G23410, AT1G69510, AT1G62250, AT3G13690, ARF6, AT1G50180, AT3G32160, AT4G18570, AT5G56590, UGT85A1, AT2G15327, AT4G02720, ARF11, EXO70A3, SAC3A, PCK1, AT2G01460,
AT3G62530, AT4G33180, RAP74, AT3G50751, AAP8, AT5G02210, AT3G08810, AT3G41761, AT-HSFA7B, ATSMC2, AT2G20515, GONST2, CRF3, MOD1, AT5G58660, AT4G14342, AT2G15730, AT5G10340, AT3G51090, AT2G38070, AT3G26616, AT5G49435, CXE18, AT2G13690, RAB11c,
AT5G25430, ELF4-L3, AT4G28100, AT2G39100, AT4G08868, PNC2, ATG18C, AT3G05150, AT1G35617, AT1G61390, AT3G41768, IDD7, LSM1A, AT1G55760, AT1G51172, KICP-02, MYB92, AT3G05700, AT1G22140, RALFL34, AT4G39795, AT3G29830, ZAP1, AT1G23700, AT1G48090,
AT5G47160, AT3G01030, AT5G37930, AT5G18490, AT4G14315, AT3G46920, AT4G13680, ATFP8, CRY3, REN1, AT1G11220, AT1G32430, AT3G06950, CSLE1, CORI3, AT2G18180, AT3G08660, TGA4, AT1G76400, PSF2, AT4G02950, AT5G13917, NRAMP3, PAP1, IAA18,
EME1B, AT4G08230, AT2G36485, AT3G46930, AT1G27050, AT5G51250, AT2G47690, RPC14, SDS, AT2G14692, AT3G59780, cPT6, GYRA, AT1G67455, AT4G14905, AT5G65120, AT1G76580, AT2G42060, GSTU19, AT4G03443, AT2G25250, RAD23D, AT2G17556, AT2G44830, AT3G30222,
ECT11, AT3G61826, AT5G46640, SRS2, AT4G25730, DOF2.4, LACS7, AT3G28320, AT1G06100, AT5G57391, AT3G14431, AT3G43280, AT2G23370, UXS6, AT3G30705, AT1G67590, AT1G67365, AT1G20110, AT1G48660, ARG1, AT1G80930, TGA6, AT5G63952, AT5G59130, AT2G45406,
AT2G36440, RL6, FLA6, AT2G10340, AT3G52620, AT1G56080, AT3G23570, DCP2, AT5G40660, APRL7, AT3G48060, AT4G38781, AT1G59910, MYC2, ENOC, OCT5, HIK, AT5G57410, AT1G79470, MDAR4, AT1G67360, AT4G02620, AT5G51840, AT1G50570, AT1G05780,
AT2G16890, MSR2, AT3G26480, AT1G17200, IDL4, AT2G01010, PRP4, AT5G13520, EPC1, AT2G32645, AT1G70470, TRM27, ACA1, RNR2A, AT5G65005, PKT3, RAV2, MCT2, MIR773a, AT4G14345, ACO3, AT4G14370, AT4G20160, EMB2786, SEC61 BETA,
PXN, AT3G26580, RPA1A, AT5G37450, TUB7, FRL2, CPL1, AT3G41762, FTIP1, AT3G59160, AT1G27070, AT4G39680, AT1G29780, AT2G21760, AT4G14310, AT1G74055, AT3G51280, AT3G59052, AT4G22505, AT5G22440, AT1G53705, CPUORF7, AT1G34770, AT5G60580, AT1G11175,
ACD1-LIKE, AT3G63095, PYL6, AT3G26742, AT2G42690, IRT3, ARD3, AT2G20050, PNC1, AT2G28770, AT2G30380, AT1G80850, ALDH10A8, CSY3, AT3G49950, LTO1, AT5G03430, AT4G31170, AT2G43270, RTFL15, AT5G18630, AT4G19970, AT2G47780, PEX11A, AT1G74860,
AT5G57770, AT5G50230, AT3G24110, AT1G09160, sks15, AT3G03070, AT4G39790, AT1G72960, VMA10, AT2G31920, AT1G16520, AT2G38820, AT4G16470, AT1G35461, AT4G17150, LEJ1, AT2G17410, AT4G38840, AT3G58860, HHP2, THFS, AT3G06665, BAG5, CDC25, AT3G30235,
AT5G46310, AT1G12120, AT2G41840, EMB3105, AT3G61678, CAT3, AT2G36670, AT1G26800, AT2G23200, PTAC2, AT4G08210, AT1G56540, AT2G41250, DMT2, AT3G06570, AT3G55810, PUP12, IBS1, AT5G36002, AT5G28180, AT1G06470, AT1G17400, AT5G07040, AT3G45200, AT1G67620,
AT4G39550, AT4G27220, POLD3, MSL2, AT5G22310, SKIP5, AT1G33050, AT2G38710, AT5G45290, AT5G18220, PUP16, AT1G62290, AT3G16780, ALDH3H1, NIH, PP2-B6, AT3G62820, AT5G66820, AT4G08593, MAP65-2, AT1G23465, AT4G39320, EC1.4, AT1G70220, AT1G75340,
AT5G10560, AT2G24670, AT3G18282, AT4G25410, AT4G13150, AT3G12540, AT1G06020, NIMIN-3, AT3G26040, AT5G13560, GLIP5, AT2G19930, SAUR15, AT5G60050, AT2G25590, HTA9, AT2G47680, SLK3, AT3G41979, AT1G70480, AT4G39750, BAM1, AT1G27290, AT5G57885, AT3G12290,
PAO3, AT4G26950, AT4G10320, AT5G45670, EC1.3, SULTR3;2, NAKR3, AT1G74320, AT3G58280, AT4G34090, AT3G27906, AT4G16475, SRF3, PSKR1, AT3G48185, AT3G46668, ASN1, AT5G01760, AT5G64500, AT3G22430, CYP96A3, AT1G70209, NAC060, SAP, AT1G12130,
AIL5, CKX5, AT3G11740, AT1G07728, Phox3, ARF18, AT2G23100, ADR1-L3, AT5G25000, SINAT2, CCX4, AT1G33910, AT4G20920, NF-YC10, AT4G31030, ROPGEF11, AT2G24830, GRF11, LZF1, AT2G37840, RBP47A, RLT2, AT4G37110, AT1G24095, ARL2,
AT2G23110, TOM1, AT5G55600, RTFL9, AT3G06142, AT4G20700, AT5G35940, CYP96A11, JASON, UGT76E12, CPSRP54, SUB, AT2G05914, DYL1, TUB3, MIR2111a, AT1G53380, ICME-LIKE2, PIP1C, AT4G39345, ADG1, AT1G31760, AT1G49475, AT2G34010, AT5G02680,
AT1G66430, AT4G14165, AT5G13100, CDKB2;2, AT1G78640, AGL28, PEX11D, AT4G02725, AGL96, VDAC4, MIR161, AT5G55610, CAF1b, APC7, AT5G47700, AT4G03115, MAM1, GSTT2, ATRER1C1, AT3G49080, PUX5, AT5G56100, AT1G48440, AT3G43170, AT5G42405,
AT5G26270, AT2G31730, TPR8, AT3G54000, AT4G32120, AT5G64735, AT3G03170, AT3G62120, AT4G29450, MAPKKK5, AT1G68430, AT5G48655, AT5G56200, AT2G41360, SUT2, SDH2-2, AT4G33945, FUT5, CCP3, AT1G24130, AT5G02502, SMO2-1, AT4G33380, AT2G32630, AT4G29090,
AT2G15280, CUC2, AT1G23840, PMSR2, AT1G61750, AT5G37130, AT5G57010, CRK11, AT5G04310, AT1G17160, AT3G57000, PGN, MEE57, RID3, AT2G32785, AT5G27606, BEH1, AT1G25510, AT5G34829, AT4G28550, AT1G07440, ATCSLA09, AT3G47341, AT3G54440, AT1G33110,
AT3G24542, AT5G16880, AT1G68160, AT3G06270, MSRA5, AT1G65280, ROPGEF13, AT2G16955, AT3G29036, AT5G40645, AT5G38386, AT5G03310, AT3G30230, AT1G60750, AT3G12385, KCS5, AT1G02590, MSL10, RABA4C, UVH1, DEAR2, AT5G35400, AT5G10540, CYP86A2, AT4G01610,
AT4G24300, AT2G44280, AT2G24834, SCI1, SFC, AT4G17720, AT3G42060, AT3G23470, AT5G10730, AT5G45095, AT2G15110, UCNL, AT4G38780, AT3G45050, DPL1, AT2G33010, CHR24, AT5G53500, AACT1, AT2G26355, ZAC, CHR17, RPS17, SK18, AT1G27900,
AT5G21900, EMB1674, GlcNAc1pUT1, AT3G30456, AT2G16960, PEX11E, AT3G50540, AT1G72180, AT5G07910, AT4G39753, GLYR2, MKK6, TT1, UBP1, AT1G43145, ORG4, CUC3, PHS1, AT1G01230, AT4G14615, AT2G29590, IAGLU, ABCA12, AT1G73490, CBL3,
LUL4, mMDH2, AT3G10195, AT5G25340, AT2G42950, AT3G54740, AT5G02510, AT5G01870, MC4, AT4G22820, AT3G54210, PSY1, AT2G42940, AT1G67510, NET2C, POK, AT2G01021, AT3G06520, AT3G58540, AT4G00124, SMP2, AT4G03120, AT3G14430, AT5G35050, NUP1,
AT4G31180, AT3G33393, AT5G24500, AT3G04350, AT2G03130, AT3G54910, CSLA11, AT3G44180, AT1G09640, ATNTT2, SK14, AT3G63003, BAG1, RGF5, RIN13, AT5G34882, AT4G39240, AT1G68110, AT3G63340, AT5G10050, GRF5, AT3G58570
